# miR-27-3p

Organism: Mus musculus
Source: TargetScan Mouse
Method: predicted from conserved seed matches in 3' UTRs; 8mer sites are usually the strongest, then 7mer-m8 and 7mer-A1

Predicted targets whose best site is 7mer-1a (294):
Ubfd1, Tbkbp1, Kpnb1, Gipc1, Rnf207, Fstl4, Slc25a25, Blm, Necap1, Hmgcr, Plekhj1, St8sia1, Sbf2, Klf12, Usp45, St3gal6, Efna3, Map3k12, Tfap2b, Prkaa2, Csnk1g1, Add3, Jazf1, Marchf1, Kat2b,
AI606181, Jph1, Gata3, Miga2, Tet3, Zfp36, Lrp6, Cep85l, Clk2, Igf1, Cavin2, Arhgef26, Atrx, Xpo1, Coa7, Prkg1, Sp7, Kif3a, Osbpl11, Gphr, Adamtsl3, Cdk8, Cnr1, Maip1, Cdc14b,
Pappa2, Limk2, Bmal1, Hivep2, Septin11, Pknox2, Ankrd17, Fbxo46, Hmgn1, Akirin2, Senp1, Reps1, Nr6a1, Xiap, Has2, Dipk1a, Eva1c, Icos, Nlk, Plekha6, Map1b, Dcaf12, Sec62, Lin7a, Mmp13,
Uqcc1, Bmpr1a, Nr2c2, Gk, Daam1, Myocd, Btg1, Ptbp2, Bcor, Kras, Klhl29, H2az1, Afg3l2, Rab11fip2, Txn2, Cblb, Sox8, P2ry10b, Lpin1, Cnot1, Napg, Rc3h2, Hoxc11, Zfp106, Krr1,
Cald1, Ncald, Vcf1, Liph, Nexmif, Hephl1, Slc25a44, Ror1, Mef2c, Slc35f4, Snn, Atad2b, Strbp, Camk2d, Camk2a, Cdk6, Golt1b, Bltp3a, Serinc3, Ank3, Runx1t1, Zfp395, Nras, Mitf, Kmt5b,
Fbxo32, Pdzk1ip1, C1galt1, Rc3h1, Prr14l, Hipk3, Calm3, Shb, Wdr37, Khsrp, Sfswap, B4galnt4, Prkcd, Stx12, Celf1, Arsi, Gse1, Prrc2c, Frmd6, Fasn, Zfp516, Braf, Enpep, Dnajb9, Sema3b,
Ube2k, Chst2, Samd4, Marchf7, Lratd1, Shprh, Rbfox1, Serp1, Hunk, Apc, Kctd16, Cpd, Adamts6, Ccna2, Antxr2, Cyp1b1, Cttnbp2nl, Chd1, Cobll1, Amotl2, Cdk14, Rit1, Ppp3r1, Lysmd4, AU040320,
Aggf1, Nlgn3, Hapstr1, Prkcb, Fndc3a, Tsc22d2, Gramd1c, Nfkbid, Asic1, Tab2, Zbtb10, Hrk, Tmem248, Msn, Lpin2, Sub1, Efna4, Tox, Nup153, Sdc2, Rfx3, Srgap3, Fzd4, Fbxo34, Grin2a,
Dmrt3, Sesn3, Zbtb18, Abhd6, Sbk1, Mmgt1, Rasal2, Arl4c, Snx11, Ugcg, Olfm3, Ccnt1, Mapt, Lhx8, Lrba, Arid5b, Pou4f1, Mmp16, Rab14, Gpd1l, Adamtsl1, Plcl2, Tspyl5, Fbxo10, Zranb1,
Fam98a, Fyn, Snx30, Wnt2, Tacc2, Kitl, Nhlh2, Kif21b, Slc27a4, Insm2, Cdk5r1, Hmgxb3, Stmn2, Gtf2i, Golga1, Rbbp5, Mycbp, Spata13, Rap2b, Prpf19, Npas3, Sult4a1, Nptn, Ece1, Vav2,
Chrm1, Gm10295, Zfand3, Acly, Rpn2, Nap1l5, Insyn2a, Cers6, Cfdp1, Cdyl, Nav1, Phf13, Tent4a, Rims4, Stx6, Chd7, Ccnyl1, Cysltr2, Csnk1d, Tead1, Socs4, Nsd3, Zeb2, Baz2b, Pik3r3,
Adgrl2, Trim71, Ace, Brd8, Vdac3, Ier3, Smoc2, Hdx, Sp6, Cntnap2, Slc35a3, Lsamp, Tardbp, Ccdc149, Arpp19, Magi2, Ttyh3, Rassf3, Clstn2

Predicted targets whose best site is 7mer-m8 (420):
Bbx, Acsl1, Gabrg3, Yeats2, Emx2, Meis2, Ebf3, Hspd1, Magi3, Slc22a23, Mtcl2, Chd2, Nol4, Zfp462, Fgf14, Rnf111, Nemp2, Tgfbr1, Ppfia2, Ldlr, Grem1, Dusp5, Arrdc4, Grin2b, Vegfc,
Ubr1, Tmtc2, Nrip1, Mospd3, Ikzf2, Diras1, Cd2ap, Nxf1, Cyrib, Itpkc, Cit, Tnik, Elf4, Ccdc120, Sertad2, Zfp385a, Msi1, Cpeb4, Cfap97, Sgms1, Zfp827, Unc80, Ednra, Ephb2, Vangl2,
Kif5c, Agfg1, Ret, Sipa1l3, Zfp608, Arhgap32, Map3k2, Setd5, Fgf1, Vegfb, Ak4, Pde3a, Washc4, Nrp2, Foxn3, Dpy19l3, Wnk1, Lcor, Syn3, Rad54l2, Pdgfra, Ak2, Arid1b, Clpp, Plekhh1,
Chst1, Ca7, Kctd4, 1110002L01Rik, Zfp36l2, Ube2f, Ccdc71, Shank3, Apba2, Eepd1, Aldh1l2, Tnrc6a, Lats1, Stk32b, Ank2, Srgap2, Lbh, Rab11fip1, Mapk8ip3, Apaf1, Ncoa1, Ttc9, Iglon5, Marcks, Agrn,
Rnd3, Samd10, Tmem266, Ino80d, Pogk, Wbp1l, Acvr1, Pdpk1, Sh2d3c, Arf6, Szrd1, Cxcl11, Nectin3, Reln, Prr16, Csdc2, Skap2, Tgif1, Plag1, Ppp4c, H3f3b, Rundc3a, Med14, Tmem25, Mark1,
Gsk3b, Stim2, Adgrg6, Msl1, Galnt3, Myef2, Hoxc6, Tmem150b, Mbnl2, Sv2a, Msi2, Nfx1, Tceanc2, Tmub1, Mdm4, Sgpp1, Mier2, Fam135b, Acvr1c, Urgcp, Ndufs4, Mapk14, Cacnb2, Ammecr1l, Dynll2,
Atp2b1, Mosmo, Clcn3, Gspt1, Wee1, Mbtd1, Pde1a, Ptgr3, Zfp36l1, Gpam, Neurod6, Ro60, Pals2, Fam120c, Eif5, Ptpn9, Drosha, Scaf11, Ccdc50, Rnf38, Ca12, Ppara, Fam222a, Slc38a4, Ruvbl2,
Ywhab, Zfhx4, Josd1, Hcn4, Kif21a, Eid1, Gng12, Bahd1, Srek1, Prdm16, Spopl, Sec24a, Cyth1, Dcbld1, Kcnk12, Mboat2, Sp1, Nrxn1, Bmp2k, Nek2, Otx2, Eml1, Nbeal1, Otulin, Hmgb3,
Fubp1, Tmem9b, Slc39a11, Pou2f3, Srsf1, Slc5a3, Slc39a13, Hyou1, Rnf144a, Neo1, Enah, Cadm1, Atpaf1, Lsm12, Efna2, Rab20, Reps2, Hycc2, Bcorl1, Ehd3, Rnf139, Kpna3, Mapkapk3, Ypel3, Gtf2a1,
Tapt1, Eya4, Tbp, Usp42, Mob1b, Naa15, Snap25, Grik3, Hnrnpf, Gfod1, Zzz3, Socs6, Syt1, Slc35f3, Rhot1, Hsp90aa1, Ptchd1, Casc3, Ctdsp2, Elavl2, Stag1, Slc6a6, Bend3, Ppme1, Magt1,
Gpr135, Suz12, Ehf, Glra2, Ccn4, Pnisr, Cbfa2t3, Stox2, Lhx4, Fam222b, Jmjd1c, Wnk3, Ank1, Rasa2, Ncoa5, Kcna6, Aff3, Dtx4, Lgi2, Septin12, Pitpnm2, Trim46, Plppr5, Traf3, Man1a,
Ccnt2, Maml2, Edar, Prickle2, Skor1, Micu3, Fbxl20, Arx, Pou3f2, Arid2, Stk40, Dcc, Gucy1a2, Timm8a1, Slco5a1, Pura, Bex3, Tmem267, Prdm12, Scai, 1600012H06Rik, Ubr5, Vav3, Clock, Sass6,
Zc3h12d, Foxp2, Flrt2, Vbp1, Pom121, Capza1, Neurl1b, Vsir, Cpeb3, Inpp5j, Acot11, Rgl2, Mdga1, Phf24, Pde3b, Akirin1, Syde1, Galnt7, Myt1, Naa50, Cab39, Brat1, Cacybp, Gnpnat1, Kpna6,
Kcnn3, 1700008O03Rik, Irs1, Fbxl14, Wdtc1, Sos1, Ell2, Eif2s2, Fga, Prkx, Six1, Nfe2l2, Tgoln1, Grin2d, Fign, Maneal, Ttc39a, Zfp944, Usp49, Sh3bgrl2, Syt2, Agbl3, Srrd, Zkscan2, Nrg1,
Ppm1e, Slc10a7, N4bp1, Atl3, Fbrsl1, Ube2w, Tmed5, Man2a1, E2f6, Smad2, Met, Peak1, Tlnrd1, Macir, Zfp704, Gabrb3, Arhgef6, Brsk2, Hoxa5, Cdh6, Slitrk3, Ccdc92, Rlim, Trp53bp1, Dab2ip,
Cdh24, Lzts3, Cbfb, Edem3, Npr1, Rap1b, Ccdc85c, Snx18, Mfhas1, Rbm25, Epb41l1, Pgap1, Id4, Kmt2a, Bend4, Zdhhc17, Kdm3a, Rngtt, Atxn10, Ppig, Unc5d, Sfpq, Shisa6, Rims3, Stx1a,
Bcl3, Gria3, Tmprss11f, Fryl, Alg9, Ago2, Nfib, Tet1, Gab1, Plekhh2, Kirrel1, Rnf185, Pappa, Litaf, Zic5, Orc5, Gnptab, Gatad2a, Foxo1, Nln

Predicted targets whose best site is 8mer (473):
1700025G04Rik, 2410004B18Rik, A930004D18Rik, Abca1, Abcb9, Abhd17c, Abl2, Acsm2, Acta2, Acvr2a, Adam19, Adamts10, Adcy6, Add1, Adora2b, Afap1, Aff4, Agpat3, AI593442, Ankib1, Ankrd40cl, Ankrd6, Anks1, Appbp2, Aqp11,
Arfgef1, Arhgap1, Arhgap21, Arih1, Arl8b, Atg2a, Atp11c, B3gnt7, B4galt3, Bag2, Bbc3, Bdp1, Bicc1, Bltp1, Bmi1, Bmp3, Brpf3, Brsk1, Brwd3, Btg2, C2cd2, Ca10, Cables2, Cabp1, Cacna1a,
Cacna2d3, Cacng2, Camk1d, Camta1, Ccl22, Ccm2, Ccnc, Ccng1, Ccnj, Ccnk, Ccny, Cd28, Cd8a, Cdh11, Cdh5, Cdip1, Cdk18, Cds1, Cemip, Cep135, Chd6, Chka, Cipc, Ckap4, Clcn5,
Clmn, Cnnm2, Cnot7, Cog6, Col27a1, Colgalt2, Commd8, Cracdl, Creb1, Crebrf, Csf1, Csrnp1, Csrp2, Ctcf, Cth, Cyp39a1, Dcaf7, Dcp2, Dcun1d4, Dcx, Dennd6a, Dffa, Dhrs9, Dkk2, Dlgap3,
Dlk1, Dll4, Dnajc13, Dnajc27, Dot1l, Dst, Dtna, E2f7, Edrf1, Eeig1, Efnb2, Egfr, Elfn2, Elmo1, En2, Enox2, Epb41, Epb41l4a, Erg, Erg28, Erich3, Eya1, Fam133b, Fam184a, Fam193b,
Fam78a, Fam8a1, Fam91a1, Fbxo33, Fbxw7, Fgd6, Fgf12, Flrt3, Fosb, Foxp4, Frk, Frs3, Fzd3, Fzd7, Gabra4, Gabra6, Galnt16, Garem1, Gata2, Gatc, Gcc2, Get1, Gfpt1, Gfpt2, Glipr2,
Gltp, Gm20431, Gm5819, Gmps, Gns, Golm1, Gon4l, Gosr2, Gpatch2l, Gpd1, Gpd2, Gpr174, Grb2, Gria4, Grm5, Gxylt1, Hadha, Hbegf, Hecw2, Heg1, Hic1, Hip1, Hipk2, Hivep3, Hlx,
Hmga1b, Hoxa10, Hoxa13, Hoxb8, Hycc1, Ikzf1, Ikzf3, Ikzf5, Ing5, Insr, Irf4, Isl1, Itga2, Itga5, Itsn2, Kbtbd8, Kcmf1, Kcnc2, Kcnj3, Kcnk2, Kcnmb4, Kifbp, Klf3, Klhl31, Kmt2c,
Ksr1, Larp4, Ldlrad4, Lifr, Limk1, Lonrf1, Lox, Lpar6, Lpcat1, Lpl, Lratd2, Lrrc55, Mal2, Map2k4, Map2k7, Map3k14, Mapk10, Matn3, Mdfi, Mdn1, Me2, Med12l, Med13, Mepce, Mfsd2a,
Mier3, Mkln1, Mknk2, Mmd, Mob3b, Mpped1, Mstn, Mtmr12, Mtmr4, Mtnr1a, Mtss2, Mturn, Nabp1, Nav2, Ncbp3, Nck1, Ncoa7, Nebl, Nedd4, Nek6, Neto1, Neto2, Neurl4, Nf1, Nfat5,
Nfatc1, Nfia, Ngfr, Nhs, Nipal4, Nkain1, Notch2, Nova1, Npepps, Nr1d2, Nr2f2, Nr2f6, Nr5a2, Nrarp, Nrbf2, Nrep, Nrk, Nsd1, Nt5c1a, Ntn1, Nxph1, Nxt2, Oaf, Olfml1, Onecut2,
Opa1, Pak6, Pakap, Pank1, Paqr9, Pard6b, Pax9, Pcnx1, Pde10a, Pde7b, Pde8b, Pdhx, Pdia5, Pds5b, Peli2, Pex13, Pgm2l1, Phb1, Phf20l1, Phlpp2, Pik3ca, Pikfyve, Pkia, Pla2g6, Plagl2,
Plcxd2, Plk2, Plppr1, Plscr1, Plxnd1, Pnkd, Pnrc1, Poglut1, Pparg, Ppif, Ppm1k, Ppp1cc, Ppp1r3f, Prkar2a, Prlr, Prrg3, Prrg4, Psen1, Psma1, Ptgdr, Ptprt, Qki, Rapgef2, Rara, Rassf5,
Rbbp6, Rbm12b1, Rbm12b2, Rbpms2, Rcan2, Rcor3, Retreg3, Rffl, Rgs1, Rgs8, Rictor, Ripor2, Rmnd5a, Rnf141, Robo1, Rora, Rpgrip1l, Rpn1, Rpp38, Rps6ka5, Rps6kb1, Rreb1, Rsbn1l, Rtkn2, Runx1,
Rxra, Rybp, Sall4, Satb2, Seh1l, Selenon, Sema6a, Sema6d, Sema7a, Septin8, Sesn2, Sfrp1, Sgip1, Sh3rf1, Shc3, Shc4, Shroom3, Sik1, Sim1, Slc1a2, Slc24a4, Slc35f1, Slc37a2, Slc5a9, Slc6a1,
Slc6a17, Slc7a11, Slc8a1, Slc9a7, Slc9a9, Slitrk1, Smad9, Snx12, Sorl1, Sowaha, Sox11, Spata2, Spry1, Spry2, Sptlc2, Spty2d1, Srl, Ss18l1, Ss18l2, Ssh1, St14, St6galnac3, St8sia4, Stk38, Stk39,
Stx16, Styk1, Suclg2, Suco, Susd6, Syt3, Tab3, Tada1, Tbc1d4, Tbpl1, Tcf24, Tcim, Tfam, Tgfbr3, Thrb, Tlk2, Tmbim6, Tmcc1, Tmem121b, Tmem170b, Tmem240, Tmem74b, Tmprss2, Tmsb10, Tnpo1,
Tppp, Trappc8, Tril, Trim23, Trim24, Trim34a, Trip4, Trpv3, Tsc1, Ube2n, Ube2v1, Ubxn2a, Unc13c, Unkl, Usf3, Usp46, Usp51, Vangl1, Vapb, Vps26b, Vwc2l, Wbp2, Wdfy2, Wipf2, Wnt3a,
Wsb1, Xirp2, Xkrx, Ypel2, Zbtb20, Zbtb34, Zbtb37, Zbtb39, Zbtb42, Zc3h12b, Zcchc24, Zfand5, Zfhx3, Zfp143, Zfp148, Zfp334, Zfp397, Zfp442, Zfp597, Zfp618, Zfp800, Zhx1, Zmat3
